GO term: (2E,6E)-farnesyl diphosphate synthase activity
Species: Escherichia coli K-12
Database: Gene Ontology annotations
Description: Catalysis of the reaction: (2E)-geranyl diphosphate + isopentenyl diphosphate = (2E,6E)-farnesyl diphosphate + diphosphate.
Identifier: GO:0004337
Synonyms: farnesyl diphosphate synthase activity; farnesyl pyrophosphate synthetase activity; farnesyl-diphosphate synthase activity; geranyltranstransferase activity
Parent terms: is a prenyl diphosphate synthase activity
Aspect: molecular function
Evidence codes: IDA direct assay; IEA electronic annotation

Genes annotated directly (1):
- ispA (geranyl diphosphate/farnesyl diphosphate synthase): enables, IDA PMID:15721807; IEA
